Organism: Homo sapiens
Source: miEAA, miRTarBase mature

microRNAs (1):
- hsa-miR-335-5p

microRNA set: NPHS2
